microRNA set: cysteine-type carboxypeptidase activity (GO:0016807)
Species: Mus musculus
Database: miEAA, GO Annotations indirect mature

microRNAs (20):
- mmu-miR-425-5p
- mmu-miR-34b-5p
- mmu-miR-301b-3p
- mmu-miR-669m-3p
- mmu-miR-466n-3p
- mmu-miR-136-5p
- mmu-miR-362-3p
- mmu-miR-9-5p
- mmu-miR-297b-3p
- mmu-miR-129-5p
- mmu-miR-26a-5p
- mmu-miR-466d-3p
- mmu-miR-466e-3p
- mmu-miR-669f-3p
- mmu-miR-17-5p
- mmu-miR-467g
- mmu-miR-466a-3p
- mmu-miR-694
- mmu-miR-466i-3p
- mmu-miR-329-3p
